Organism: Mus musculus
Source: Enrichr library MGI Mammalian Phenotype 2017
Set type: genes associated with a phenotype

Genes (12):
- HLA-DMA
- Clec4d (C-type lectin domain family 4, member d)
- Erap1 (endoplasmic reticulum aminopeptidase 1)
- Ctsd (cathepsin D)
- Tap1 (transporter 1, ATP-binding cassette, sub-family B (MDR/TAP))
- Cd1d1 (CD1d1 antigen)
- Cd40lg (CD40 ligand)
- Il13 (interleukin 13)
- Fcer1g (Fc receptor, IgE, high affinity I, gamma polypeptide)
- Xcr1 (chemokine (C motif) receptor 1)
- Ighm (immunoglobulin heavy constant mu)
- Cd74 (CD74 antigen (invariant polypeptide of major histocompatibility complex, class II antigen-associated))

Set: MP:0001835 abnormal antigen presentation
